microRNA set: CDKN2A
Species: Homo sapiens
Database: miEAA, NPInter mature

microRNAs (3):
hsa-miR-10b-3p, hsa-miR-615-3p, hsa-miR-455-3p
